abnormal pectoral muscle morphology
Mus musculus, Mouse Genome Informatics, Mammalian Phenotype annotations of single-gene genotypes

any structural anomaly of the two muscles that make up the upper and fore part of the chest that adduct and rotate the arm and lift the ribs

Identifier: MP:0003346
Synonyms: abnormal pectoralis muscle morphology
Parent terms: is a abnormal hypaxial muscle morphology

Genes whose perturbation gives this phenotype (3):
- Fst (follistatin): Fst<tm1Zuk>/Fst<+> PMID:20810712
- Inhba (inhibin beta-A): Inhba<tm1Zuk>/Inhba<+> PMID:20810712
- Inhbb (inhibin beta-B): Inhbb<tm1Jae>/Inhbb<tm1Jae> PMID:20810712
